NANOGNB (NANOG neighbor homeobox)
Homo sapiens, ChEA3 tissue library, skin

Content: genes co-expressed with the factor in samples of this tissue

Co-expressed genes (300):
OR7D2, RP11-507M3.1, RP5-859M6.1, CCL16, SIGLEC10, IDO2, ZNF99, PKD2L2, KB-1980E6.2, MAP3K15, DDX25, MOGAT3, CCDC27, PRORSD1P, TMEM191C, SLC13A5, RP11-111M22.2, SULT1C2, PPP1R27, CTC-543D15.1, HRG, USHBP1, GP2, PDE4C, ACSL6,
CTB-134H23.3, SPIRE2, TAT, FER1L5, CNR2, FFAR2, COX6B2, MYH7B, BCL2L14, PDE11A, ZNF321P, RPL21P135, AC074141.3, RP11-347C12.3, RP11-229P13.2, IMPG2, RP1-34L19.1, KLHL30, PLEKHD1, CCNB3P1, MS4A10, RNFT2, C6orf141, SLC35E2A, RSKR,
OAZ3, RP4-701O16.5, ZNF90P1, RP3-499B10.3, EEF1DP6, RP11-703I16.3, CFAP74, RP11-214K3.25, SLC60A2P1, AL353898.1, ZNF554, FSCN1P1, RP11-44M6.3, SLC29A4, FN3K, IAPP, MARCKSL1P2, TP53TG3E, SLC3A1, GPR83, TMEM130, PTGES3L, U2AF1L4, CTD-2057D4.2, RP11-1437A8.2,
RP11-395E19.5, AC005042.1, AC006499.9, AC008622.1, AC009121.1, AC011380.1, AC012363.1, AC016734.1, AC018902.1, AC022210.1, AC026449.1, AC055866.1, AC063956.1, AC063956.2, AC069499.1, AC073130.2, AC104581.1, AC105009.1, AL138751.1, AL158839.1, AL162426.1, AL356135.1, AP001888.1, CH17-184J24.2, CH17-184J24.3,
CH17-184J24.4, CH17-220P3.1, CH17-220P3.2, CH17-220P3.3, CR759815.1, CR847794.1, CT476828.15, CT476828.7, CT476828.8, GU182339.6, GU182343.5, GU182351.11, GU182354.3, GU182354.5, GU182358.3, IGHD1-1, IGHD1-14, IGHD1-20, IGHD1-26, IGHD1-7, IGHD1OR15-1A, IGHD1OR15-1B, IGHD2-21, IGHD4-11, IGHD4-17,
IGHD4-23, IGHD4-4, IGHD4OR15-4A, IGHD4OR15-4B, IGHD5-12, IGHD5-18, IGHD5-24, IGHD5-5, IGHD5OR15-5A, IGHD5OR15-5B, IGHD6-13, IGHD6-19, IGHD6-25, IGHD6-6, IGHD7-27, IGHV1OR16-2, IGHVIII-22-2, REXO1L10P, RP1-66C13.2, RP11-145M9.2, RP11-147B8.3, RP11-157B13.10, RP11-23E10.5, RP11-324E6.8, RP11-32B5.4,
RP11-483E23.12, RP11-536P16.11, RP6-166C19.17, RP6-166C19.18, RP6-166C19.20, RP6-166C19.23, SPDYE13, TRBD1, TRDD1, TRDD2, TRDD3, USP9YP24, VN1R105P, WI2-1043J20.1, XXBAC-BCX105G6.11, NMTRS-TGA3-1, RP11-468N14.8, AC010518.3, REXO1L9P, RP11-76H14.5, IGHVII-67-1, CTD-3216D2.4, RP11-529J17.5, RP4-655C5.7, RP11-586K12.5,
IGHVIII-26-1, TRIM60P10Y, USP9YP16, IGHD3OR15-3A, IGHD3OR15-3B, IGHVIII-67-3, RP11-413N13.1, DNAJC19P2, ELOCP12, ELOCP6, AL049872.1, ELOCP10, ELOCP34, AC008641.1, RP11-726G23.8, GU182352.6, AC006445.1, GU182338.2, RAB9AP5, USP9YP33, AC010518.2, RP1-81D8.6, RP11-598G2.1, NUP210P2, SLC25A1P2,
RP11-5K16.3, TSPY16P, LL22NC03-102D1.16, IGHVIII-67-2, UBDP1, RP11-373F14.1, IGLV3-31, RP11-27G13.5, GU182353.5, KRT18P53, RP11-536C10.22, IGLVI-42, IGLVVII-41-1, RP11-147B8.2, RP11-144A16.5, TSPY23P, GNG5P1, AC137675.1, RP11-373F14.2, WI2-2221J1.1, GU182343.7, RP1-37N7.7, IGHVIII-25-1, AC017019.1, XXBAC-B33L19.10,
AC007967.2, AC098784.1, USP9YP35, AC126407.1, IGHVIII-5-1, AC009892.2, CH17-223I5.10, AL135842.1, RP11-475F14.1, RP11-586K12.7, AC137527.2, RP11-536C10.17, CTC-281M20.3, AC010154.2, RPS28P1, IGHVII-65-1, RP11-856M7.7, LA16C-60G3.5, RP11-317O24.3, RP11-507A3.1, RP11-284H12.1, RP4-608O15.4, TRAPPC2P8, YWHAEP2, MRPS18BP1,
TSPY24P, RP11-390C19.1, AC005176.3, RP11-269M20.2, IGHVII-53-1, CT476828.1, CT476828.10, CT476828.12, CT476828.13, CT476828.14, CT476828.16, CT476828.17, CT476828.18, CT476828.19, CT476828.2, CT476828.23, CT476828.24, CT476828.25, CT476828.3, CT476828.4, CT476828.6, CT476828.9, PNPLA4P1, ELOCP9, USP9YP12,
RP11-272G22.1, RP11-5C23.4, AL133475.1, IGHVIII-47-1, KRTAP9-10P, RP11-1118M6.2, RP11-483E23.10, RP6-166C19.12, RP6-166C19.13, RP6-166C19.15, RP6-166C19.19, RP6-166C19.21, AC097463.2, TRDJ1, DBET, CRYGGP, RP1-207H1.2, RBMY1KP, RP11-677O4.5, IGHD2OR15-2A, IGHD2OR15-2B, IGHVII-62-1, RP11-56L13.6, RP5-1114G22.1, RP11-139F9.1
